Organism: Mus musculus
Source: Rat Genome Database disease ontology annotations
Evidence codes: IDA direct assay; ISO sequence orthology

Genes annotated directly (2):
- Kcnj8 (potassium inwardly-rectifying channel, subfamily J, member 8): IDA PMID:11984590
- Icam1 (intercellular adhesion molecule 1): ISO PMID:9415270

Disease: Prinzmetal angina
A coronary artery vasospasm characterized by spasms of the coronary arteries that occur while at rest, generally late at night or early in the morning, resulting in severe chest pain with preserved exercise capacity.
Identifier: DOID:0111151
Synonyms: angina inversa; Prinzmetal's angina; Prinzmetal's variant angina; Prinzmetals angina; variant angina; variant angina pectoris
Parent terms: is a coronary artery vasospasm; is a intermediate coronary syndrome
